# Late Digit Condensations, Bone

Organism: Mus musculus
Source: CellMarker 2.0
Tissue: Bone
Condition: normal

Marker genes (3):
- Col2a1 (collagen, type II, alpha 1): experiment (PMID 34903763)
- Col9a3 (collagen, type IX, alpha 3): experiment (PMID 34903763)
- Irx1 (Iroquois homeobox 1): experiment (PMID 34903763)

Papers: Cell-specific alterations in Pitx32 regulatory landscape activation caused by the loss of a single enhancer. Nature communications 2021 (PMID 34903763)
